Phenotype: abnormal malleus morphology
Species: Mus musculus
Database: Mouse Genome Informatics, Mammalian Phenotype annotations of single-gene genotypes
Description: any structural anomaly of the largest of the three auditory ossicles, which resembles a club or hammer
Identifier: MP:0000029
Parent terms: is a abnormal middle ear ossicle morphology
Child terms with annotated genes: absent malleus (3); small malleus (7); abnormal malleus manubrium morphology (8); abnormal gonial bone morphology (14); abnormal malleus processus brevis morphology (8); abnormal malleus head morphology (2); abnormal malleus neck morphology (2)

Genes whose perturbation gives this phenotype (27):
- Chd7 (chromodomain helicase DNA binding protein 7): Chd7<Edy>/Chd7<+> PMID:11919684
- Dlx5 (distal-less homeobox 5): Dlx5<tm1Jlr>/Dlx5<tm1Jlr> PMID:10433912
- Ednra (endothelin receptor type A): Ednra<tm1Hku>/Ednra<tm1Hku> PMID:18199583; Ednra<m1Mhda>/Ednra<+> PMID:27671791; Ednra<m1Mhda>/Ednra<m1Mhda> PMID:27671791
- Emx2 (empty spiracles homeobox 2): Emx2<Pdo>/Emx2<Pdo> PMID:15044845; Emx2<Pdo>/Emx2<+> PMID:15044845; Emx2<tm1Pgr>/Emx2<+> PMID:15044845; 1 more
- Fgfr1 (fibroblast growth factor receptor 1): Fgfr1<tm2Jrt>/Fgfr1<tm2Jrt> PMID:12514106
- Fgfr3 (fibroblast growth factor receptor 3): Fgfr3<tm1Llm>/Fgfr3<+> PMID:19073250
- Foxc2 (forkhead box C2): Foxc2<tm1Miu>/Foxc2<tm1Miu> PMID:9409679; Foxc2<tm1Blh>/Foxc2<tm1Blh> PMID:9106663
- Gas1 (growth arrest specific 1): Gas1<tm1Fan>/Gas1<tm1Fan> PMID:17525797
- Gata3 (GATA binding protein 3): Gata3<tm1Gsv>/Gata3<tm1Gsv> PMID:34383890
- Gdf6 (growth differentiation factor 6): Gdf6<tm1Kng>/Gdf6<tm1Kng> PMID:12606286
- Gsc (goosecoid homeobox): Gsc<tm1Bhr>/Gsc<tm1Bhr> PMID:7555726
- Hoxa2 (homeobox A2): Hoxa2<tm1Ipc>/Hoxa2<tm1Ipc> PMID:16221728; Hoxa2<tm1Grid>/Hoxa2<tm1Grid> PMID:15861402; Hoxa2<tm1(tetO)Mllo>/Hoxa2<tm1Grid> PMID:11578867; 1 more
- Isl1 (ISL1 transcription factor, LIM/homeodomain): Isl1<Drsh>/Isl1<+> PMID:21936904
- Kl (klotho): Kl<ecalc1>/Kl<ecalc1> PMID:25860694
- Lpy: Lpy/Lpy<+> PMID:20057387
- Nkx3-2 (NK3 homeobox 2): Nkx3-2<tm1Bobh>/Nkx3-2<tm1Bobh> PMID:14973294; Nkx3-2<tm1Bobh>/Nkx3-2<+> PMID:14973294
- Nog (noggin): Nog<tm1Amc>/Nog<tm1Amc> PMID:18096605
- Otx2 (orthodenticle homeobox 2): Otx2<tm1Sia>/Otx2<+> PMID:7590242
- Pbx1 (pre B cell leukemia homeobox 1): Pbx1<tm1Mlc>/Pbx1<tm1Mlc> PMID:11566859
- Prrx1 (paired related homeobox 1): Prrx1<tm1Tex>/Prrx1<tm1Tex> PMID:7758948
- Ror2 (receptor tyrosine kinase-like orphan receptor 2): Ror2<tm1Ymi>/Ror2<tm1Ymi> PMID:14745966
- Scube3 (signal peptide, CUB domain, EGF-like 3): Scube3<m1Mhda>/Scube3<m1Mhda> PMID:27815347
- Six1 (sine oculis-related homeobox 1): Six1<tm1Kwk>/Six1<tm1Kwk> PMID:14695375
- Tbx1 (T-box 1): Tbx1<tm1Pa>/Tbx1<tm1Pa> PMID:15652707; Tbx1<tm1.1Dsr>/Tbx1<tm1.1Dsr> PMID:25209980
- Tfap2a (transcription factor AP-2, alpha): Tfap2a<Mhdador>/Tfap2a<+> PMID:15181535
- Tnfrsf11b (tumor necrosis factor receptor superfamily, member 11b (osteoprotegerin)): Tnfrsf11b<tm1Khs>/Tnfrsf11b<tm1Khs> PMID:16564235; Tnfrsf11b<tm1Khs>/Tnfrsf11b<tm1Khs> PMID:16467704
- Tshz1 (teashirt zinc finger family member 1): Tshz1<tm1Core>/Tshz1<tm1Core> PMID:17586487

Further genes annotated to more specific terms (9):
Foxi3 Eya1 Ece1 Far Dlx6 Pitx1 Hoxa1 Msx1 Hmx1
